Organism: Rattus norvegicus
Source: Gene Ontology annotations
Aspect: biological process
Evidence codes: IBA biological aspect of ancestor; IEA electronic annotation; ISO sequence orthology; ISS sequence or structural similarity

Genes annotated directly (9):
- Casp8 (caspase 8): involved in, ISS; IEA; ISO
- Bbc3 (Bcl-2 binding component 3): involved in, IBA; ISO
- Aifm3 (AIF family member 3): involved in, IBA; IEA; ISO
- Nfkbiz (NFKB inhibitor zeta): involved in, IEA; ISO
- Taok1 (TAO kinase 1): involved in, ISS; ISO
- Casp3 (caspase 3): acts upstream of or within, ISO | involved in, IBA; IEA; ISO
- Akt1 (AKT serine/threonine kinase 1): acts upstream of or within, ISO
- Casp7 (caspase 7): acts upstream of or within, ISO | involved in, IBA; IEA; ISO
- Cecr2 (CECR2, histone acetyl-lysine reader): involved in, IEA; ISO

Genes annotated directly: involved in, ISO (7):
Bax Cideb Cidec Ctsd Madd Npr2 Stk24

Further genes annotated to more specific terms (34):
Sharpin, Plscr1, Blvra, Xkr8, Cd24, Cck, Blcap, Top2a, Bok, Dnase1l3, Vps54, Dnase2, Trpc5, Exog, Kdm4a, Gper1, Cdk5rap3, Xkr6, Dffa, Acin1, Xkr4, Dedd2, Acvr1c, Endog, Xkr9,
Foxl2, Hnf1a, Col6a1, Plscr1l1, Ern2, Xkr7, Nme1, Dffb, Dnase2b

GO term: execution phase of apoptosis
A stage of the apoptotic process that starts with the controlled breakdown of the cell through the action of effector caspases or other effector molecules (e.g. cathepsins, calpains etc.). Key steps of the execution phase are rounding-up of the cell, retraction of pseudopodes, reduction of cellular volume (pyknosis), chromatin condensation, nuclear fragmentation (karyorrhexis), plasma membrane blebbing and fragmentation of the cell into apoptotic bodies. When the execution phase is completed, the cell has died.
Identifier: GO:0097194
Synonyms: execution phase of apoptotic process
Parent terms: is a cellular process; part of apoptotic process
Child terms with annotated genes: cellular component disassembly involved in execution phase of apoptosis (26); phosphatidylserine exposure on apoptotic cell surface (8)
